Disease: X-linked spondyloepiphyseal dysplasia tarda
Species: Danio rerio
Database: Alliance of Genome Resources disease annotations
Description: A spondyloepiphyseal dysplasia that is characterized by impaired growth of bones of the spine and the ends of long bones in the arms and legs and has material basis in mutation in the SEDL gene on chromosome Xp22.
Identifier: DOID:0080362
Synonyms: SED tarda, X-linked; X-linked SED; X-linked SEDT
Parent terms: is a spinal disease; is a X-linked recessive disease; is a spondyloepiphyseal dysplasia tarda
Evidence codes: IEA electronic annotation

Associated genes (1):
- trappc2 (trafficking protein particle complex subunit 2): implicated via orthology, IEA based on TRAPPC2 (Hsa), TRS20 (Sce)
